Organism: Bos taurus
Source: Gene Ontology annotations
Aspect: biological process
Evidence codes: IEA electronic annotation

Genes annotated directly (1):
- ATP2B4 (ATPase plasma membrane Ca2+ transporting 4): involved in, IEA

Further genes annotated to more specific terms (1):
- PIK3CA (phosphatidylinositol-4,5-bisphosphate 3-kinase catalytic subunit alpha)

GO term: response to hydrostatic pressure
Any process that results in a change in state or activity of a cell or an organism (in terms of movement, secretion, enzyme production, gene expression, etc.) as a result of a hydrostatic pressure stimulus. Hydrostatic pressure is the force acting on an object in a system where the fluid is at rest (as opposed to moving). The weight of the fluid above the object creates pressure on it.
Identifier: GO:0051599
Synonyms: response to static fluid pressure
Parent terms: is a response to stress; is a response to water
Child terms with annotated genes: cellular response to hydrostatic pressure (1)
